Transcription factor: ZNF7 (zinc finger protein 7)
Species: Homo sapiens
Database: ChEA3 tissue library, innate immunity
Content: genes co-expressed with the factor in samples of this tissue

Co-expressed genes (300):
MYO15A ZNF383 C2orf81 ZNF829 GCNT3 DAND5 SACK1F TCF23 FAM221A MTO1 EFCAB5 ABHD1 PKD1L2 HINFP CA5A TSSC2 SPATA6L ZNF442 KIF6 TRIM73 LYPD5 ZNF665 NOS1 SPINK9 NEK5
CCT6B CYP3A5 MRPS17P1 ZNF835 KIR3DX1 AC008686.1 KLRD1 NPFFR1 PLPP2 PPP1R13L ZNF716 TMPRSS4 CFAP221 CRX RASEF ANKS4B FUT1 NKAP GPLD1 IQANK1 RHD PCDHB1 TRIM72 LRRC2 HYKK
CCDC158 SAG EFCAB11 CFAP97D1 RBFOX3 FBXO48 RP11-624J6.2 ACSBG1 RP11-111M22.2 RP11-307A17.2 CYB5R5 TSPAN10 ALG14 LRRC74B FAM228B SIM2 TPM4P1 OTUD6A PGM5P2 C6orf132 AL023875.1 MYLK3 PDE4C MOG C4orf36
CFAP74 RP11-286N22.8 C15orf40 EFCAB12 MCF2L2 TMPRSS2 DMC1 GSDMB MGAT4C ABO ZNF26 OR7D2 RPS6KA5 ZNF396 ZNF500 ZNF891 ZBTB8B POU5F1B ZNF273 SCRG1 RP1-296G17.3 CFAP69 PDZD7 MYO3B SLC28A2
KCNG4 CYP1A2 ASPA PGBD4 HERC2P8 C8orf34 GABPB2 PDE11A AARD PCDHA9 RAD54L2 TYRO3 RP11-15G8.1 ZNF556 ZNF788P RP11-583F2.1 RBM22P2 TAF8 MMS22L ZYG11A ZNF506 HERC2P5 CYP4F8 ZNF774 FBXL18
GGT6 PRND METTL8 POLN SLC9A4 ATP1A4 ACSL6 AC073333.1 KCNJ14 USHBP1 IZUMO1 SLC15A1 ZNF345 METTL21A AP006285.1 AP006285.2 SLC27A5 PLA2G2C SLC1A6 GSTO2 TOGARAM2 OPRD1 ZNF493 INMT DEPDC4
ELAPOR1 LRRD1 AC109486.1 DDX50P1 SYT12 SLC52A1 PLIN5 MYCBPAP HNRNPA1P54 AKR1B15 INO80C LRRC74BNL PPIAL4G ADGRF1 DMAC2L SCLY CTD-2554C21.2 AP002962.1 MLANA FBXO15 SLFN12L RASSF6 RP5-1000K24.2 TMC4 ATP8B3
PRSS27 ZNF850 C2CD3 TRPV3 RP11-749H20.3 MEIOC HTR1D HTN1 DNAJC22 GDPGP1 PTGES3L TRAPPC2 POU2F3 MPLKIP AC073065.3 CTC-543D15.1 CHST12 YWHAQP5 RAD51C WTIP HSD17B2 ERVW-1 MRPS23 ZC3H8 ZNF426
CA5B CRPPA BNIP3P28 CATSPERG AC009060.1 HYPK DENND2C LINC02210 CLDN4 PLA2R1 POU2AF1 ZFP42 GTF2IRD2 FOXL2NB CFAP107 NANOG TRIML2 CCDC122 SLC35E3 ANKRD36BP2 TPRXL WFDC1 LDHAL6CP ZNF578 ZNF490
RAD51D FCRL5 PCBD2 NUGGC KCNV1 ASB18 SPP2 ZNF440 COL28A1 SLC36A2 CIBAR1P2 APOBEC3D APELA GREB1 ADH4 ZNF826P IRAK1BP1 TRUB2 C12orf60 AGXT ANKRD30B LYRM7 AP1S3 GEMIN6 SLC25A45
AC008914.1 FAM153B GYG2P1 GADL1 CMB9-22P13.1 CTD-2026D20.3 SEC14L6 POTEI TRAPPC3L C6orf141 STPG1 CLEC3A ZNF791 SHROOM4 PXMP4 GNRHR2 ADAM32 PARP15 ARHGAP28 RPS4XP5 TMEM116 SERPINA10 ADIPOQ RAET1E ONECUT3
SPIRE2 CYP46A1 ZNHIT1 DNM1P46 LIPH CTD-2547L16.3 ZNF527 Z97634.3 BCAS4 MAB21L3 XRCC2 AC008132.13 CHST6 SPRYD4 TRIM58 ZNF284 EPPIN CTD-2521M24.4 KLC3 TMEM184A PLXDC1 CAPS CNKSR3 STMND1 TRMT10B
